Organism: Homo sapiens
Source: ChEA3 tissue library, heart
Content: genes co-expressed with the factor in samples of this tissue

Co-expressed genes (300):
RPN2, CLBA1, XXYLT1, OTUB2, MINPP1, SLC31A1, YARS1, ZNF497, CLIP3, HSF2BP, SPIN3, CCDC24, POGLUT2, SQLE, TPST1, PYCR1, SCAMP4, GANAB, SIGMAR1, SCRN1, GPX8, TOR1A, TCTN3, PXDN, SHBG,
PDIA3, SLC37A3, ARMC9, PIERCE1, RAB36, STK36, MPZL1, XPO6, ACLY, FKBP10, STT3A, ABL1, ALDH18A1, MAPK7, UBE2Z, NIPA2, TP53, DCTD, EXT1, PANX2, TTC8, TRAF3, SLC22A23, XPOT, TULP3,
SLC39A6, DDB2, APMAP, MAGED1, PPIB, ZFP69B, SLC1A5, KIF3B, PANO1, LBHD1, PHF23, TLCD3A, P3H4, BUD31, TMEM181, LDOC1, LRRC42, MTHFD1L, DBN1, ARF4, UCHL1, EXT2, FANK1, GBA1LP, IDH1,
TEX22, GARS1, TOMM34, FADS2, ZNF815P, ERGIC3, PAWR, NCS1, MARVELD1, NSF, NRBF2, KDELR1, BFAR, PLXNA3, PLPP6, BFSP1, TSPAN5, IARS1, PIGG, SEC24D, ERCC2, TOB2P1, SEC31A, FBXW9, RAB8A,
CLSTN1, LRRC56, CARS1, GPR108, E2F3, TTC9C, ACTN4, GLMP, SLC25A1, DDOST, PIGO, MMP14, ARFIP2, ENTREP3, MRC2, OSTC, MSMO1, CNN3, AMOTL2, DDX47, ABHD17C, TPBG, ESYT1, YKT6, MAN1B1,
SLC9D1, PLXNB2, FAM53A, CDK5, BACE1, PRPS1, CTPS1, TMED3, FOXO3B, KIRREL1, TPGS2, ABCC1, PJVK, LRRC46, TLCD1, SUMF2, COPB1, PTPRF, TRIM46, YIPF5, CENPS, ALG1, FIG4, SMG9, TRPC4AP,
TBL2, TM9SF4, SMG6, MYO1D, CFAP119, CEP164, SPRED3, TM6SF2, TWF1, SLC36A1, RTN4, P4HB, ACACA, PIGV, SEC61A1, GAREM2, OCRL, PLIN3, DZIP1, CNN2, RARS2, AIRIM, ARL16, TSSK6, SEC13,
TMEM237, ANO10, DLG5, GLB1L, CLPTM1L, ATP13A1, APBA2, KYAT3, EPS8L2, TPM4, PRAF2, DEPDC7, RAP1GDS1, SLC2A10, SCARF2, ABHD4, SIPA1L1, FAF2, TRAF7, IKBIP, TMED9, PRDX4, LASP1, FNBP1, MYH10,
ACAT2, STIMATE, VAT1, RP4-740C4.5, GGN, SDC1, SEMA4F, ZNF561, AHCYL2, AC090094.1, TM9SF1, MICAL2, CBS, SUFU, KCTD5, EDA2R, TNFRSF10B, ARHGEF34P, EDEM2, VASN, DNAAF8, COL1A2, ENTPD7, ZNF804A, ZDHHC16,
DDX20, AP2S1, B4GALT4, FRMD6, SPATA31H1, PLOD1, TPI1P2, LRRC59, GSDME, NCSTN, LPIN2, FN1, RAI14, SHC1, PABPC1L, ADM2, DAP, PCNX3, KSR1, NAGLU, ANXA5, CHIC2, GALNT10, TIGD2, GOLGA5,
PLXNA1, SEC24A, SARS1, RIC8A, BZW1P2, TRAM2, SESN2, RAB34, SLC26A11, MBOAT7, FSCN2, GBA1, SLC35B3, CANT1, DHCR7, SLC29A3, LIMK2, FAM32A, RNPEP, GALNT2, ADAMTS12, RNF121, BOK, DNAI3, CALU,
RPL29P19, RRBP1, SERPINH1, CAD, PPME1, UNC5B, LRRC8D, ENC1, MCTS2, RPN1, GLT8D1, CERCAM, GLG1, PFN1, COPB2, LOXL2, SLC35B2, TSSK5P, PDLIM2, CLP1, FAM167A, HLCS, SGSH, BAX, CDH11

Transcription factor: ZNF425 (zinc finger protein 425)
